Organism: Homo sapiens
Source: Enrichr library Jensen COMPARTMENTS
Set type: proteins located in a subcellular compartment
Resource: http://compartments.jensenlab.org/

Genes (105):
- WIPF3 (WAS/WASL interacting protein family member 3)
- NAA25 (N-alpha-acetyltransferase 25, NatB auxiliary subunit)
- ARHGAP44 (Rho GTPase activating protein 44)
- TAGLN (transgelin)
- ATP6V0A2 (ATPase H+ transporting V0 subunit a2)
- ARF1 (ARF GTPase 1)
- WASL (WASP like actin nucleation promoting factor)
- TIPARP (TCDD inducible poly(ADP-ribose) polymerase)
- RMND5A (required for meiotic nuclear division 5 homolog A)
- RAC2 (Rac family small GTPase 2)
- PIKFYVE (phosphoinositide kinase, FYVE-type zinc finger containing)
- PDXK (pyridoxal kinase)
- CAMKK2 (calcium/calmodulin dependent protein kinase kinase 2)
- TCP1 (t-complex 1)
- F12 (coagulation factor XII)
- ARF6 (ARF GTPase 6)
- WIPF2 (WAS/WASL interacting protein family member 2)
- PSAT1 (phosphoserine aminotransferase 1)
- FSCN1 (fascin actin-bundling protein 1)
- SLA2 (Src like adaptor 2)
- SRC (SRC proto-oncogene, non-receptor tyrosine kinase)
- TPM1 (tropomyosin 1)
- CTTN (cortactin)
- SNX9 (sorting nexin 9)
- VPS52 (VPS52 subunit of GARP complex)
- FMNL1 (formin like 1)
- MYO5A (myosin VA)
- EXOC1 (exocyst complex component 1)
- GFM1 (G elongation factor mitochondrial 1)
- CCAR1 (cell division cycle and apoptosis regulator 1)
- SLA (Src like adaptor)
- CCT2 (chaperonin containing TCP1 subunit 2)
- GID4 (GID complex subunit 4 homolog)
- ATP6V0A1 (ATPase H+ transporting V0 subunit a1)
- AMPH (amphiphysin)
- WDR1 (WD repeat domain 1)
- WIPF1 (WAS/WASL interacting protein family member 1)
- CDR1 (cerebellar degeneration related 1)
- MCHR1 (melanin concentrating hormone receptor 1)
- CCT7 (chaperonin containing TCP1 subunit 7)
- ACTR3 (actin related protein 3)
- LSP1 (lymphocyte specific protein 1)
- NMUR2 (neuromedin U receptor 2)
- HIP1R (huntingtin interacting protein 1 related)
- ARPC2 (actin related protein 2/3 complex subunit 2)
- NCKIPSD (NCK interacting protein with SH3 domain)
- WDTC1 (WD and tetratricopeptide repeats 1)
- CFL1 (cofilin 1)
- GMFB (glia maturation factor beta)
- BIN1 (bridging integrator 1)
- ACTR2 (actin related protein 2)
- GAK (cyclin G associated kinase)
- ATP2B2 (ATPase plasma membrane Ca2+ transporting 2)
- WASF1 (WASP family member 1)
- EBNA1BP2 (EBNA1 binding protein 2)
- C6orf15 (chromosome 6 open reading frame 15)
- FCHO1 (FCH and mu domain containing endocytic adaptor 1)
- CDC42 (cell division cycle 42)
- VTI1B (vesicle transport through interaction with t-SNAREs 1B)
- ARF4 (ARF GTPase 4)
- SACM1L (SAC1 like phosphatidylinositide phosphatase)
- FMN1 (formin 1)
- AAK1 (AP2 associated kinase 1)
- EPS15 (epidermal growth factor receptor pathway substrate 15)
- ARMC8 (armadillo repeat containing 8)
- PLXNB3 (plexin B3)
- RAP2B (RAP2B, member of RAS oncogene family)
- MYO1C (myosin IC)
- DBN1 (drebrin 1)
- ARPC1A (actin related protein 2/3 complex subunit 1A)
- NLRP2 (NLR family pyrin domain containing 2)
- ARHGDIA (Rho GDP dissociation inhibitor alpha)
- STARD13 (StAR related lipid transfer domain containing 13)
- SLC29A1 (solute carrier family 29 member 1 (Augustine blood group))
- NGF (nerve growth factor)
- EXOC2 (exocyst complex component 2)
- PLS3 (plastin 3)
- TNFRSF17 (TNF receptor superfamily member 17)
- RAB40AL (RAB40A like)
- NHERF2 (NHERF family PDZ scaffold protein 2)
- TMOD4 (tropomodulin 4)
- GSN (gelsolin)
- ATP6V0A4 (ATPase H+ transporting V0 subunit a4)
- UNC45B (unc-45 myosin chaperone B)
- C4BPA (complement component 4 binding protein alpha)
- SPIRE1 (spire type actin nucleation factor 1)
- SEMA5A (semaphorin 5A)
- FSCN3 (fascin actin-bundling protein 3)
- WAS (WASP actin nucleation promoting factor)
- NEAT1 (nuclear paraspeckle assembly transcript 1)
- MYO1B (myosin IB)
- ECE1 (endothelin converting enzyme 1)
- SEC63 (SEC63 protein translocation regulator)
- ARF3 (ARF GTPase 3)
- FLNC (filamin C)
- MDH2 (malate dehydrogenase 2)
- RHOA (ras homolog family member A)
- UTP11 (UTP11 small subunit processome component)
- GTPBP4 (GTP binding protein 4)
- TAF1 (TATA-box binding protein associated factor 1)
- TCIRG1 (T cell immune regulator 1, ATPase H+ transporting V0 subunit a3)
- MYH1 (myosin heavy chain 1)
- NEDD4L (NEDD4 like E3 ubiquitin protein ligase)
- ITSN1 (intersectin 1)
- ARHGAP1 (Rho GTPase activating protein 1)

Gene list: Actin cortical patch
